Phenotype: Ectopia pupillae
Species: Homo sapiens
Database: Human Phenotype Ontology gene annotations
Description: A malposition of the pupil owing to a developmental defect of the iris.
Identifier: HP:0009918
Synonyms: Corectopia; Displaced pupil
Parent terms: is a Abnormal pupil morphology

Genes with this phenotype in their diseases (25):
- ADAMTSL4 (ADAMTS like 4): ectopia lentis et pupillae (OMIM:225200, 10/10); Isolated ectopia lentis (ORPHA:1885, occasional)
- COL4A1 (collagen type IV alpha 1 chain): brain small vessel disease 1 with or without ocular anomalies (OMIM:175780, very rare)
- COL8A2 (collagen type VIII alpha 2 chain): Posterior polymorphous corneal dystrophy (ORPHA:98973, very rare)
- CPAMD8 (C3 and PZP like alpha-2-macroglobulin domain containing 8): anterior segment dysgenesis 8 (OMIM:617319, 4/4)
- CPLX1 (complexin 1): Wolf-Hirschhorn syndrome (OMIM:194190)
- CTBP1 (C-terminal binding protein 1): Wolf-Hirschhorn syndrome (OMIM:194190)
- FBN1 (fibrillin 1): Isolated ectopia lentis (ORPHA:1885, occasional)
- FGFRL1 (fibroblast growth factor receptor like 1): Wolf-Hirschhorn syndrome (OMIM:194190)
- FOXC1 (forkhead box C1): anterior segment dysgenesis 3 (OMIM:601631, 2/5); Axenfeld-Rieger syndrome type 3 (OMIM:602482, 9/9)
- GRHL2 (grainyhead like transcription factor 2): corneal dystrophy, posterior polymorphous, 4 (OMIM:618031, very rare); Posterior polymorphous corneal dystrophy (ORPHA:98973, very rare)
- LETM1 (leucine zipper and EF-hand containing transmembrane protein 1): Wolf-Hirschhorn syndrome (OMIM:194190)
- MAB21L2 (mab-21 like 2): colobomatous microphthalmia-rhizomelic dysplasia syndrome (OMIM:615877)
- NSD2 (nuclear receptor binding SET domain protein 2): Wolf-Hirschhorn syndrome (OMIM:194190)
- OTX2 (orthodenticle homeobox 2): syndromic microphthalmia type 5 (OMIM:610125, 1/3)
- OVOL2 (ovo like zinc finger 2): posterior polymorphous corneal dystrophy 1 (OMIM:122000, occasional); Posterior polymorphous corneal dystrophy (ORPHA:98973, very rare)
- PAX6 (paired box 6): aniridia 1 (OMIM:106210, 1/1)
- PCYT1A (phosphate cytidylyltransferase 1A, choline): Spondylometaphyseal dysplasia-cone-rod dystrophy syndrome (ORPHA:85167, occasional); spondylometaphyseal dysplasia-cone-rod dystrophy syndrome (OMIM:608940, 2/4)
- PITX2 (paired like homeodomain 2): Axenfeld-Rieger syndrome type 1 (OMIM:180500, 1/1)
- RHOA (ras homolog family member A): ectodermal dysplasia with facial dysmorphism and acral, ocular, and brain anomalies (OMIM:618727, 1/7)
- TBX2 (T-box transcription factor 2): vertebral anomalies and variable endocrine and T-cell dysfunction (OMIM:618223, 2/4)
- VSX1 (visual system homeobox 1): Posterior polymorphous corneal dystrophy (ORPHA:98973, very rare)
- WHCR (Wolf-Hirschhorn syndrome): Wolf-Hirschhorn syndrome (OMIM:194190)
- WT1 (WT1 transcription factor): aniridia 1 (OMIM:106210, 1/1)
- ZEB1 (zinc finger E-box binding homeobox 1): posterior polymorphous corneal dystrophy 3 (OMIM:609141, 1/1); Posterior polymorphous corneal dystrophy (ORPHA:98973, very rare)
- ZEB2 (zinc finger E-box binding homeobox 2): Mowat-Wilson syndrome (OMIM:235730); Mowat-Wilson syndrome due to a ZEB2 point mutation (ORPHA:261552, occasional)
